Plum pox virus strain El Amar: curated Gene Ontology annotations
Source: UniProt-GOA
Evidence codes: ISS sequence or structural similarity

host cell cytoplasm (cellular component, GO:0030430)
- Q01681 (Genome polyprotein): located in, ISS

host cell nucleus (cellular component, GO:0042025)
- Q01681: located in, ISS
